GO term: G protein-coupled glycine receptor activity
Species: Homo sapiens
Database: Gene Ontology annotations
Description: Combining with glycine and transmitting the signal across the membrane by changing the activity of intracellular G protein signaling.
Identifier: GO:0160079
Synonyms: metabotropic glycine receptor activity; mGlyR
Parent terms: is a G protein-coupled neurotransmitter receptor activity
Aspect: molecular function
Evidence codes: IDA direct assay

Genes annotated directly (1):
- GPR158 (G protein-coupled receptor 158): enables, IDA PMID:36996198
